Set: cadherins
Species: Homo sapiens
Database: Harmonizome dataset GeneRIF Biological Term Annotations
Set type: biological term
Association: gene-biological term associations from literature-supported statements describing functions of genes
Measurement: association by literature curation

Genes (30):
APP, CDH1, CDH11, CDON, CTNNB1, CTNND1, CTNND2, DSC1, DSC2, DSG1, DSG2, DSG3, FGF2, FOS, JUN, KLK5, KLK7, KLRG1, MAPK8, MIR200A, MIR200B, MIR200C, MIR205, NRP1, PSEN1,
RAP1A, RAP1GAP, SHH, TFRC, VCL
